chr16 56858518 56904353
Homo sapiens, miEAA, miRBase Cluster precursor

microRNAs (2):
- hsa-mir-138-2
- hsa-mir-6863
